Gene list: scfd1
Species: Danio rerio
Database: FishEnrichr library GO Biological Process 2018
Set type: genes annotated to a Gene Ontology biological process

Genes (48):
rab13 golga7 rab25b dnajc27 rab23 rab14l stx2b apoc2 rab44 si:ch211-266k8 vps29 rab20 si:dkey-16l2 rab30 arl4d sar1b rab24 vps26bl stx3a usp6nl si:dkey-13a21 rab12 rasef2 blzf1 chmp1a
rab25a chmp2a rab31 tbc1d22a rab38c arf6a stx2a chmp1b rab38b stx5a rab36 rab27a ramp1 rab27b rab41 rab14 rab43 rab15 rab10 rab2a tbc1d22b zgc:77650 vps35
